Organism: Homo sapiens
Source: DisGeNET, all sources
Class: Neoplastic Process

Score below 0.1, mostly text-mined (13):
- GAPDH (glyceraldehyde-3-phosphate dehydrogenase)
- CDK8 (cyclin dependent kinase 8)
- EGFR (epidermal growth factor receptor)
- ENO1 (enolase 1)
- HDAC1 (histone deacetylase 1)
- IRF3 (interferon regulatory factor 3)
- MMP7 (matrix metallopeptidase 7)
- SP1 (Sp1 transcription factor)
- VEGFA (vascular endothelial growth factor A)
- SMUG1 (single-strand-selective monofunctional uracil-DNA glycosylase 1)
- SAGE1 (sarcoma antigen 1)
- MALAT1 (metastasis associated lung adenocarcinoma transcript 1)
- MIR21 (microRNA 21)

Disease: Stage I Lung Cancer AJCC v6
UMLS: C2981344
